Organism: Homo sapiens
Source: Enrichr library Rummagene signatures
Set type: gene sets mined from supplementary tables of open-access papers
Resource: https://rummagene.com/

Labelled down (182):
ABCC2, ACADS, ACTA2, ADA, ADAM23, ADCY1, ADRA2C, AKR1B1, ALDH1A1, ALX1, APOC1, ARHGEF10, ARMC2, ARNT2, BASP1, BAX, BCHE, BCL2A1, BEX4, BTG2, CA12, CA2, CASP1, CBX4, CD1D,
CDH1, CDH19, CDKN1A, CFI, CHGA, CHL1, CPS1, CPVL, CRYAB, CTSK, CTSL, CTSV, CTSZ, CXCL1, CXCL2, CXCL3, CYFIP2, CYP27A1, DDB2, DDX3Y, DOCK2, ECM1, ELOVL2, EPB41L3, ESM1,
FABP5, FABP5P3, FAM50B, FAS, FBLN5, FDXR, FGB, FGG, FRMD4B, FXYD2, GAL3ST1, GAMT, GAS7, GBA1, GFRA1, GLDC, GLS, GPNMB, GPR137B, GPR143, GPRC5B, GRAMD1B, GREB1, GSDME, HGD,
HMOX1, HOXB2, HOXD8, HSPA12A, HSPA2, IFFO1, IGFBP2, IGFBP7, IL1R1, ITGA4, ITK, KANK1, KBTBD11, KCNAB2, KCNJ8, L1CAM, LAMA1, LAT, LY96, LYRM9, MGLL, MIA, MITF, MLANA, MMP7,
MNDA, MTUS1, MYO5A, MYOM2, NALF2, NAMPT, NAV3, NCALD, NDN, NEFL, NEFM, NID1, NINJ1, NR4A1, NR4A3, NRCAM, NRP2, NSG1, OAS1, OCA2, PDE1A, PDE4B, PLA2G4A, PLCB4, PLIN2,
PLXNC1, PMEL, PPM1D, PTPN13, PTPRM, PYHIN1, QPCT, QTGAL, RAD51C, RASSF2, RENBP, RGS20, RHOQ, RPS4X, RUNX3, RXYLT1, SGK1, SLC16A4, SLC19A2, SLC24A5, SLC26A2, SLC26A4, SLC39A6, SLC6A15, SOCS3,
SOX4, SPART, SPP1, SRGN, ST3GAL5, ST3GAL6, ST8SIA1, STAT4, STAT6, STOM, TDRD3, TFPI2, THBD, TM4SF4, TNFSF9, TNS2, TRIM38, TSPAN7, UGT2B10, UGT2B11, UGT2B15, UGT2B17, UGT2B28, UGT2B4, UGT2B7,
VCAN, VGF, VIM, VLDLR, VPS41, ZFYVE16, ZNF516

Set: PMC8519939-41525 2021 248 MOESM5 ESM.xlsx-P53 DN V1 DN-Ensemble Gene ID
Study: PMC8519939
